# Atxn1l

Organism: Mus musculus
Source: miEAA, miRTarBase mature

microRNAs (2):
mmu-miR-34b-5p, mmu-miR-362-5p
